# positive regulation of macrophage chemotaxis

Organism: Homo sapiens
Source: miEAA, miRPathDB GO Biological process mature

microRNAs (2):
- hsa-miR-320c
- hsa-miR-9-3p
